Organism: Arabidopsis thaliana
Source: Gene Ontology annotations
Aspect: biological process
Evidence codes: IDA direct assay

Genes annotated directly (1):
- KIN10 (SNF1 kinase homolog 10): acts upstream of or within, IDA PMID:18931139

GO term: detection of nutrient
The series of events in which a nutrient stimulus is received by a cell and converted into a molecular signal.
Identifier: GO:0009594
Synonyms: detection of nutrients
Parent terms: is a response to nutrient; is a detection of chemical stimulus
